Organism: Mus musculus
Source: Gene Ontology annotations
Aspect: biological process
Evidence codes: IEA electronic annotation; IMP mutant phenotype; ISO sequence orthology; ISS sequence or structural similarity; NAS non-traceable author statement

Genes annotated directly (14):
- Col3a1 (collagen, type III, alpha 1): involved in, IEA; ISO
- Mc5r (melanocortin 5 receptor): involved in, IMP PMID:35926007
- Clec12a (C-type lectin domain family 12, member a): involved in, ISO
- Olfm4 (olfactomedin 4): acts upstream of or within, IMP (negatively regulates immune response) PMID:20534456
- C9orf72 (C9orf72, member of C9orf72-SMCR8 complex): involved in, NAS PMID:29950492
- Nlrp6 (NLR family, pyrin domain containing 6): acts upstream of or within, IMP PMID:22763455
- Inpp5d (inositol polyphosphate-5-phosphatase D): acts upstream of or within, IMP PMID:10704460
- Pdcd1 (programmed cell death 1): involved in, IMP PMID:10485649; IMP PMID:11209085; IEA
- Fcrlb (Fc receptor-like B): acts upstream of or within, IMP PMID:20869045
- Wdr41 (WD repeat domain 41): involved in, NAS PMID:29950492
- Foxp3 (forkhead box P3): involved in, ISS; IEA; ISO
- Smcr8 (Smith-Magenis syndrome chromosome region, candidate 8 homolog (human)): involved in, NAS PMID:29950492
- Pomc (pro-opiomelanocortin-alpha): involved in, ISO
- Fcgr2b (Fc receptor, IgG, low affinity IIb): acts upstream of or within, IMP PMID:10395649; IMP PMID:11994421; IMP PMID:8552190

Complexes and other annotated entities (1):
- C9orf72-SMCR8 complex: involved in, NAS PMID:29950492

Further genes annotated to more specific terms (217):
4930438A08Rik, A2m, Abr, Acod1, Adar, Adcyap1, Ahr, Alox15, Anxa1, Arg1, Arg2, Arrb2, Ascl2, Atg12, Atg5, Aurkb, Banf1, Bcl6, Bcr, C4bp, Cactin, Ccr1, Ccr2, Cd160, Cd274,
Cd300a, Cd46, Cd55, Cd55b, Cd59a, Cd59b, Cd69, Cd80, Cd96, Ceacam1, Cep63, Clec12b, Clec2d, Clec4g, Clu, Cnot7, Cr1l, Cr2, Crk, Dcst1, Ddx39a, Dhx58, Dnaja3, Drd2, Dtx4,
Dusp10, Dusp22, Eif4e2, Enpp3, Fam3a, Fbxo38, Fer, Fgl2, Foxj1, Frk, Gfer, Gigyf2, Gpr17, Gpx1, Gpx2, Grb2, Grn, Havcr2, Hfe, Hlx, Ifi207, Ifnb1, Igf2, Igtp, Il10,
Il12b, Il1rl1, Il2, Il20rb, Il27ra, Il33, Il4, Il4i1, Il4ra, Il7r, Ins1, Ins2, Irak3, Irf1, Irgm1, Irgm2, Isg15, Jak3, Klhl22, Klrb1b, Klrd1, Klre1, Lag3, Lao1, Lgals1,
Lgals3, Lgals9, Lilrb4a, Loxl3, Lyar, Mapk3, Masp1, Mcoln1, Mettl3, Mkrn2, Mmp12, Mtor, Muc4, Mul1, Nckap1l, Ndfip1, Nectin2, Nectin4, Nlrc3, Nlrc5, Nlrp4a, Nlrp4b, Nlrp4c, Nlrp4e, Nlrp4f,
Nlrx1, Nmi, Nod2, Npy, Npy1r, Npy5r, Oas1a, Oas1c, Oas1d, Oas1e, Oas1f, Oas1h, Oas3, Otop1, Parp1, Parp14, Parp3, Pf4, Pim1, Pparg, Ppp3cb, Prkaa1, Psma1, Psmb4, Ptpn2,
Ptpn6, Ptprc, Pvr, Ranbp2, Rc3h1, Rc3h2, Rps19, Samhd1, Samsn1, Selenos, Serpinb9, Serpinb9b, Serpinb9c, Serpinb9d, Serpinb9e, Serpinb9f, Serpinb9g, Serpinb9h, Serping1, Sfn, Sh2d1b1, Sh2d1b2, Slamf1, Slamf8, Smad7,
Smim30, Smpdl3b, Socs5, Spi1, Spn, Stat2, Stat5a, Stat6, Susd4, Syvn1, Tap1, Tap2, Tbx21, Tgfb1, Tigit, Tnfaip3, Tnfrsf14, Tnfsf18, Tnfsf4, Trafd1, Trem2, Trex1, Trim21, Ttll12, Tyro3,
Ufl1, Usp15, Usp18, Usp38, Usp5, Vsig4, Vsir, Ythdf2, Ythdf3, Ywhag, Ywhaz, Zbtb7b, Zc3h12a, Zdhhc18, Zdhhc9, Zfp35, Zp3r

GO term: negative regulation of immune response
Any process that stops, prevents, or reduces the frequency, rate or extent of the immune response, the immunological reaction of an organism to an immunogenic stimulus.
Identifier: GO:0050777
Synonyms: down regulation of immune response; down-regulation of immune response; downregulation of immune response
Parent terms: is a negative regulation of immune system process; is a negative regulation of response to stimulus; is a regulation of immune response
Regulates: negatively regulates immune response
Child terms with annotated genes: negative regulation of adaptive immune response (73); negative regulation of type 2 immune response (15); negative regulation of immune response to tumor cell (19); negative regulation of inflammatory response to antigenic stimulus (20); negative regulation of humoral immune response (18); negative regulation of mast cell activation involved in immune response (5); negative regulation of eosinophil degranulation (1); negative regulation of neutrophil degranulation (3); negative regulation of memory T cell differentiation (1); negative regulation of T-helper cell differentiation (25); negative regulation of innate immune response (118); negative regulation of plasma cell differentiation (1); negative regulation of T cell activation via T cell receptor contact with antigen bound to MHC molecule on antigen presenting cell (2)
